ZNF41 (zinc finger protein 41)
Homo sapiens, ChEA3, ARCHS4 co-expression library

Content: the 300 genes whose expression follows the factor's most closely across public RNA-seq samples

Co-expressed genes (300):
IRF3, DDX59, BAZ2A, PPIAP31, BRD7, NDUFA3, ITCH, MSX2P1, RPS21, NDUFS6P1, ACTG1P18, RPL23AP17, KLHL3, SH3GLB1, RPL12P49, POLR3D, NCOA1, PCYT1A, PPP1R3A, MCTS1, RNF169, MYOT, PMCHL1, CDC73, GPD1L,
MYPN, MYOZ1, NRAP, TXLNB, CASQ1, BUD13P1, LRRC39, OR7E37P, CACNA1S, CMYA5, AMPD1, SMCO1, USP13, LMOD2, BTBD1, TMOD4, TCAP, ANKRD23, PYGM, MYH2, MYBPC1, MYBPC2, PDE4DIP, LIPT1P1, MB,
UHMK1, SAPCD2P3, ZNF883, NUCLEOLINP1, MYOM1, MYLK2, TMPOP2, MYOM2, SMTNL1, UBR3, LNPEP, GATAD2B, KLHL41, DHRS7C, TNNC1, STAC3, CKMT2, FBP2, KLHL38, PCNX1, CCZ1, CKM, MBNL1, SMPX, MYO18B,
SLN, PGAM2, RPS12P5, SP1, TRIP12, RPL3L, TRIM54, KLHL31, XIRP2, OBSCN, LDB3, SYPL2, PERM1, TNNT3, TNNI2, SRL, COX6A2, NEB, DUSP13B, ENO3, RPL23AP38, NT5C2, IFI27L2, RYR1, LRRC30,
ZNF14, MYADML2, APOBEC2, DNAJC21, ACTN2, JPH2, NLRP8, ATP2A1, ASB10, FBXO40, MYL1, ASB2, SMYD1, PPIAL4E, SCN4A, EFR3A, MYF6, APBB1IP, NT5C1A, NIN, DCAF6, HJV, TTN, MED13, CAB39,
APOBEC3H, UCP3, FITM1, UBXN11, SGCG, SMTNL2, TRPC6P1, CSRP3, ACTA1, BLTP2, ATP2A2, VPS13D, STYXL2, OGDH, TMEM258, LRRC14B, CLIC5, SHISA4, DUSP29, TNNC2, AGL, JPH1, TNNT1, PRPF8, ZNF106,
PAK2, EIF4B, FAM120A, MFN2, RBM24, TIMM10B, EHBP1L1, WNK1, MYH7, KRTAP12-4, PPP1R3C, FHL1, PGM1, ELOCP4, NMTRS-TGA3-1, IGHD1-1, IGHD1-14, IGHD1-20, IGHD1-26, IGHD1-7, IGHD1OR15-1A, IGHD1OR15-1B, IGHD2-21, IGHD4-11, IGHD4-17,
IGHD4-23, IGHD4-4, IGHD4OR15-4A, IGHD4OR15-4B, IGHD5-12, IGHD5-18, IGHD5-24, IGHD5-5, IGHD5OR15-5A, IGHD5OR15-5B, IGHD6-13, IGHD6-19, IGHD6-25, IGHD6-6, IGHD7-27, IGHVIII-22-2, TRBD1, TRDD1, TRDD2, TRDD3, TRIM60P10Y, IQGAP1, HERC1, IGHD3OR15-3A, IGHD3OR15-3B,
KRTAP5-14P, ELOCP13, KLHL40, PLPP7, EIF4G2, CAPRIN1, SVIL, TSPY16P, PFKM, CNOT1, ACTR2, MYL3, TSPY21P, YWHAEP2, MYH1, MTND3P3, UNC45B, MYOM3, SETD7, TMEM38A, S1PR5, ELOCP9, IGHD2OR15-2A, IGHD2OR15-2B, UBL5,
TMEM242, NR3C2, NOTCH2, SOS2, CDY8P, PPTC7, PLEKHA2, HUWE1, MYO18A, PDLIM3, NCOA2, ERBIN, XPO4, DNAJC5G, ADSS1, RBMS1, CACNG1, LRBA, SVIP, KIF13A, ACTN3, VWA8, DMXL1, QPRT, SMCR8,
ASXL2, ANKRD2, FHL3, ROMO1, MTND3P20, SGCA, ELOB, TRDN, ATXN7, SLC25A4, ARHGAP32, COX4I1, CWC22, ELOCP10, ELOCP34, ECPAS, ATP11B, MED13L, NDUFB1, SLC25A12, MTCO1P39, HNRNPK, USP24, CANX, PRKAG3,
MYL11, FYCO1, LRPPRC, RHOBTB1, TBC1D4, TIMM13, RBX1, VGLL2, PHKA1, COX6A1, PKIA, COQ8A, IGKV2D-36, MSN, LRIF1, SEMA6C, ZDHHC5, RPL6P2, BIRC6, PACSIN3, ALPK3, MTRNR2L6, ADAR, UBE3C, ELK4
